Relations of Homo sapiens ADAT1 in curated interaction databases, through Pathway Commons

ADAT1 interacts with APEX1 (BioGRID) [PMID 28986522]; CFTR (IntAct) [PMID 35156780]; ELAVL1 (BioGRID) [PMID 19322201]; HNF4A (BIND) [PMID 14988562]; MOV10 (BioGRID) [PMID 22658674]; NXF1 (BioGRID) [PMID 22658674]; QTRT2 (BioGRID) [PMID 35831314]; SNRNP40 (BioGRID) [PMID 37689310]; TOP3B (BioGRID) [PMID 35748872]; TRIM25 (BioGRID) [PMID 29117863]; VIRMA (BioGRID) [PMID 29507755].